negative regulation of cell growth
Xenopus tropicalis, Gene Ontology annotations

Any process that stops, prevents, or reduces the frequency, rate, extent or direction of cell growth.

Identifier: GO:0030308
Synonyms: down regulation of cell growth; down-regulation of cell growth; downregulation of cell growth
Parent terms: is a regulation of cell growth; is a negative regulation of growth; is a negative regulation of cellular process
Regulates: negatively regulates cell growth
Child terms with annotated genes: negative regulation of collateral sprouting (2)
Aspect: biological process
Evidence codes: IBA biological aspect of ancestor; ISS sequence or structural similarity

Genes annotated directly (1):
- sh3bp4 (SH3-domain binding protein 4): acts upstream of or within, ISS

Genes annotated directly: involved in, IBA (5):
osgin1, osgin2, nme6, slit2, cgrrf1

Further genes annotated to more specific terms (2):
ulk1, ulk2
